DNA replication initiation
Candidozyma auris, Gene Ontology annotations

The process in which DNA-dependent DNA replication is started; it begins when specific sequences, known as origins of replication, are recognized and bound by the origin recognition complex, followed by DNA unwinding.

Identifier: GO:0006270
Synonyms: DNA-dependent DNA replication initiation
Parent terms: is a DNA metabolic process; part of DNA-templated DNA replication
Child terms with annotated genes: cell cycle DNA replication initiation (11)
Aspect: biological process
Evidence codes: IEA electronic annotation

Genes annotated directly: acts upstream of or within, IEA (11):
- CJI97_003541
- CJI97_000092
- B9J08_003937
- CJI97_005559
- B9J08_005476
- CJI97_004325
- CJI97_001968
- B9J08_001105
- CJI97_002619
- CJI97_001501
- B9J08_005515

Further genes annotated to more specific terms (10):
- B9J08_005462
- B9J08_001692
- B9J08_001474
- B9J08_001667
- B9J08_003155
- B9J08_005013
- B9J08_001693
- B9J08_003467
- B9J08_002225
- B9J08_000394
